Organism: Homo sapiens
Source: UniBind robust binding sites (part 5 of 10)
Method: ChIP-seq peaks with a well-placed motif match, within 1000 bases of a transcription start site; from most of the collection's experiments

Genes with a site, most supported first, continued:
POLR3E, ARHGAP17, IL21R, GSG1L, AC145285.3, AC133550.2, LAT, ENSG00000284685, C16orf54, AC009133.3, CTF1, AC026471.4, SHCBP1, AC026470.2, RBL2, AKTIP, AC007496.1, CETP, CIAPIN1, POLR2C, KATNB1, USB1, ZNF319, CFAP263, SETD6,
ENSG00000289004, ENSG00000278893, CDH5, HSD11B2, AC009061.1, SNTB2, VPS4A, WWP2, ENSG00000279591, AC009120.4, AC009120.5, RFWD3, TMPOP2, AC009054.2, ENSG00000261717, ENSG00000287194, MON1B, ENSG00000279129, CMC2, CENPN, ENSG00000286221, MPHOSPH6, ENSG00000261029, ENSG00000261471, AC025280.1,
LINC02139, ZCCHC14, AC126696.1, RNF166, CDT1, GALNS, TRAPPC2L, ENSG00000205018, LIAT1, LOC105371430, AC099684.3, LOC101927839, GGT6, CXCL16, PIMREG, ALOX12P2, ENSG00000215067, RNASEK, ENSG00000262067, ENSG00000262302, ENSG00000279174, TMEM107, ENSG00000266824, RANGRF, SLC25A35,
GAS7, ENSG00000289964, MYOCD, PMP22, PIGL, ENSG00000280198, ALDH3A2, ENSG00000262681, AC068418.1, ENSG00000266527, SPAG5, ENSG00000227543, TLCD1, AC010761.6, DHRS13, LOC101927018, CRLF3, NF1, MIR365BHG, AC022916.1, DHRS11, ARHGAP23, ORMDL3, GSDMA, THRA,
KRT10-AS1, ENSG00000248807, KRT17, ACLY, RN7SL405P, FMNL1, ENSG00000261575, ENSG00000291018, TBKBP1, MRPL10, PNPO, ENSG00000234494, HOXB3, PHB1, SPOP, AC027801.1, PDK2, CACNA1G, COX11, STXBP4, DGKE, C17orf67, TRIM25, AC015912.3, COIL,
TEX14, IGBP1C, TRIM37, LOC124904039, GDPD1, VMP1, PTRH2, CHCT1, APPBP2, ENSG00000259349, INTS2, ENSG00000265262, ENSG00000270714, GNA13, PITPNC1, LOC101928045, AC005332.4, ENSG00000290793, ENSG00000228639, LINC01152, NUP85, MIF4GD, MIF4GD-DT, SLC25A19, SAP30BP-AS1,
SRP68, UBALD2, LOC100419624, TIMP2, ENGASE, EIF4A3, ENSG00000279259, CEP131, RENO1, ENSG00000289182, MILIP, AP000915.2, NDC80, METTL4, EMILIN2, ENSG00000289061, MYL12B, MYL12-AS1, ENSG00000266373, LOC124904242, RAB12, ENSG00000280302, ENSG00000289550, CEP76, SEH1L,
MIR4526, CDH2-AS1, AC009831.1, DTNA, DTNA-AS1, GALNT1, ENSG00000280365, SIGLEC15, ARK2N, ENSG00000278983, SKA1, CCDC68, LOC105372143, ENSG00000224367, RELCH, PIGN, AC064801.1, TMX3, SOCS6, TSHZ1, ZNF516-AS1, ZNF236, RBFA, AC090360.1, ADNP2,
TPGS1, ENSG00000266933, ADAMTSL5, AC012615.1, DOT1L, TIMM13, ENSG00000279599, MFSD12, AC005786.2, PIAS4, INSR, ZNF699, ZNF121, KEAP1, QTRT1, ENSG00000289985, ENSG00000214189, ENSG00000290812, ZNF20, WDR83OS, ENSG00000269590, TRMT1, BRME1, CC2D1A, GIPC1,
MIR639, SYDE1, WIZ, CYP4F8, AC093072.1, ENSG00000289333, ENSG00000290070, PGLS, PGLS-DT, RPL18A, JUND, AC005253.1, REX1BD, KLHL26, UPF1, HOMER3, ENSG00000269019, TMEM161A, ZNF737, LINC00662, LINC02987, DPY19L3, DPY19L3-DT, CEP89, FAAP24,
FXYD5, KMT2B, LIN37, ZFP14, ZNF566, ZNF566-AS1, PSMD8, TSLIG3C, GMFG, ZFP36, MIR4530, PLD3, DMAC2, MIR4323, ENSG00000268643, PHLDB3, ZNF234, ENSG00000289428, CLPTM1, POLR1G, AC008635.1, INAFM1, ENSG00000259108, ENSG00000269321, AC026803.2,
FTL, TRPM4, SCAF1, ENSG00000142539, LOC100133225, SPACA6, ZNF610, ZNF888, ENSG00000269646, ZNF816, ZNF816-ZNF321P, ZNF665, ZNF525, ENSG00000249189, KMT5C, AC020922.4, ZNF667-AS1, ZNF667, ZNF749, ZNF776, ZNF544, ENSG00000283515, ZSCAN22, LOC105372480, ZNF324,
ADAM17, ENSG00000271855, LOC105373418, ROCK2, MSGN1, WDR35, WDR35-DT, PUM2, AC018742.1, PFN4, ENSG00000233747, AC012073.1, NRBP1, MRPL33, ENSG00000235997, ATL2, SLC8A1, CAMKMT, RPL36AP14, ENSG00000234690, PPP1R21, ENSG00000272663, PPP4R3B-DT, PPP4R3B, PUS10,
PEX13, VPS54, ENSG00000226756, RN7SL635P, AC007389.5, ENSG00000226819, ARHGAP25, SNRNP27, TIA1, ADD2, SFXN5, EGR4, DGUOK-AS1, LBX2, LBX2-AS1, AUP1, EVA1A, AC106874.1, POLR1A, PTCD3, AC103563.2, ZNF514, ZNF2, ENSG00000289685, ENSG00000291176,
AC092675.1, ENSG00000289077, TBC1D8, TBC1D8-AS1, LIMS1-AS1, RANBP2, CCDC138, BCL2L11, LINC01191, PTPN4, BIN1, SAP130, PTPN18, CCNT2, ENSG00000224043, THSD7B, ENSG00000279166, RIF1, ARL5A, ACVR1C, UPP2, AC064843.1, PSMD14, B3GALT1, AC073050.1,
DHRS9, PPIG, METTL5, GAD1, RBM45, FKBP7, CWC22, ZC3H15, AC006460.1, ENSG00000225979, MARS2, SATB2, LINC00607, CATIP-AS2, BCS1L, ZNF142, ENSG00000227432, ACSL3, MRPL44, AC064853.1, SCYGR4, RNU2-22P, ENSG00000277986, HJURP, AGAP1,
RNU1-31P, ASB18, COPS9, ZCCHC3, ENSG00000226644, ENSG00000286022, AL121899.4, ENSG00000256566, RPL21P2, PRNP, TMEM230, SNAP25, SLX4IP, PCSK2, AL359511.3, KAT14, ENSG00000279447, ENSG00000286117, AL078587.1, AL078587.2, ACTL10, ENSG00000228958, ITCH, ENSG00000289720, ACSS2,
PROCR, GDF5, ACTR5, WFDC5, ACOT8, ZSWIM3, ZSWIM1, PLTP, NCOA5, ZMYND8, ENSG00000289848, NELFCD, ENSG00000285091, AL357033.3, OGFR, HSPA13, NRIP1, AJ009632.2, LTN1, PAXBP1, DONSON, CLDN14, ENSG00000238141, BACE2, MIR3197,
UBASH3A, NDUFV3, TRAPPC10, PFKL, HDHD5, HDHD5-AS1, PEX26, AC016027.1, ENSG00000288683, ESS2, MED15, ENSG00000284130, AP000553.3, MIAT, MIR3199-1, ZNRF3, THOC5, LIF-AS2, LIF, TBC1D10A, MIR3200, MORC2-AS1, PRR14L, RFPL2, FBXO7,
APOL6, CIMIP4, IL2RB, MFNG, SH3BP1, ENSG00000285304, DDX17, CBX6, APOBEC3C, ENSG00000284554, ATF4, DESI1, XRCC6, SMDT1, SAMM50, PARVG, UPK3A, ENSG00000241990, TTLL3, MKRN2, SH3BP5, RNU6-454P, AC090945.1, RNU7-10P, ENSG00000223791,
NGLY1, OXSM, DYNC1LI1, CRTAP, ENSG00000289420, ENSG00000230067, AC126118.1, ACAA1, MYD88, GORASP1, TTC21A, AC104850.2, TRAK1, EXOSC7, ZDHHC3, CCR9, NBEAL2, CELSR3, ENSG00000228350, USP19, KLHDC8B, C3orf62, TUSC2, TWF2, AC121764.1,
ARHGEF3, PRICKLE2-AS3, PRICKLE2, LRIG1, TMF1, PPP4R2, LSP1P2, ENSG00000242953, PCNP, CEP97, CD96, ABHD10, SIDT1, GRAMD1C, ENSG00000288896, AC126182.3, EAF2, IQCB1, CSTA, PDIA5, ENSG00000244286, ENO1P3, OSBPL11, LOC105374088, CHST13,
CHCHD6, ENSG00000280053, MCM2, RNU2-37P, RUVBL1-AS1, CNBP, LOC105374101, HMCES, AC137695.3, ASTE1, NEK11, NCK1-DT, ENSG00000251137, ATP1B3, CHST2, ENSG00000289086, MBNL1-AS1, KCNAB1, TERC, Telomerase-vert, LOC124906348, TTC14, TTC14-DT, MCCC1, B3GNT5,
HTR3E, FAM131A, THPO, LIPH, RPL34P10, MIR28, TFRC, UBXN7-AS1, NRROS, ENSG00000288990, RUBCN, ENSG00000226435, ENSG00000291192, NICOL1, LRPAP1, PPP2R2C, ENSG00000284847, ABLIM2, ENSG00000290015, SLC2A9, RNA5SP155, CLNK, RAB28, ENSG00000246095, SLIT2,
ZCCHC4, ARAP2, RELL1, TMEM156, LIAS, RPL9, LINC02265, SLC30A9, GUF1, SLAIN2, SNORA26, PAICS, PPAT, UGT2B26P, AC009570.1, AC107072.1, MRPL1, SLC66A2P2, PLAC8, GPAT3, CDS1, HSD17B11, HERC6, HERC5, MMRN1,
STPG2, RAP1GDS1, ENSG00000289532, ADH5, LOC100507053, DNAJB14, BDH2, GSTCD, INTS12, OSTC, COL25A1, COL25A1-DT, ELOVL6, ZGRF1, LARP7, METTL14, METTL14-DT, USP53, ENSG00000178636, GTF2IP12, ENSG00000291203, NDNF, FGF2, LINC03140, AC078850.2,
ELMOD2, TBC1D9, ENSG00000273472, LSM6, NR3C2, MAP9, TKTL2, KLHL2, SPCS3, SPCS3-AS1, ENSG00000289149, WWC2-AS2, WWC2, ENSG00000249096, CASP3, PRIMPOL, MIR3945, CFAP97, FAT1, EXOC3, ENSG00000221990, ENSG00000279908, MARCHF6, MARCHF6-DT, ENSG00000250106,
RPL5P14, LOC124900957, DNAJC21, IL7R, SLC1A3-AS1, NIPBL, NIPBL-DT, TTC33, MOCS2, MOCS2-DT, MCIDAS, SLC38A9, MIER3, RAB3C, ENC1, IQGAP2-AS1, ARSB, HOMER1, MEF2C-AS2, GLRX, MIR583HG, PCSK1, RIOK2, AC008883.3, MAN2A1,
YTHDC2, ENSG00000249916, FBN2, AC008608.2, MIR3661, CDKL3, AC005355.1, KDM3B, CTNNA1-AS1, MATR3, PAIP2, NRG2, HBEGF, ANKHD1, ANKHD1-DT, ANKHD1-EIF4EBP3, VTRNA1-1, ENSG00000292256, HMHB1, TCERG1, DPYSL3, ADRB2, CSNK1A1, ENSG00000254333, NDST1,
GM2A, LOC100652758, AC134043.2, PTTG1, GABRP, ENSG00000253445, ATP6V0E1, UIMC1, DBN1, RMND5B, ZNF354C, AC008443.4, SNORD96A, ENSG00000289842, LINC01600, LINC02521, ENSG00000232999, NQO2-AS1, ENSG00000288612, ENSG00000271361, LINC02525, ENSG00000270504, ENSG00000260239, CDYL-AS1, FARS2-AS2,
AL136361.1, AL355336.1, TMEM14B, TMEM14B-DT, ENSG00000272162, TMEM170B, AL157373.2, SIRT5, RNF182, MYLIP, GMPR, ATXN1, ENSG00000229931, ENSG00000289863, DEK, CMAHP, SLC17A1, TRIM38, H3C1, H3C7, H3C8, BTN3A3, AL009179.3, H4C13, ENSG00000226314,
ZSCAN23, ENSG00000290479, MCCD1P1, TRIM39, HCG18, ATAT1, PPP1R18, HCG20, SNORD84, C2, HSD17B8, ITPR3, LEMD2, RPS10, RPS10-NUDT3, RPS10P13, KCTD20, PXT1, PANDAR, TBC1D22B, TMEM217, TMEM217B, LOC100128655, PEX6, VEGFA,
AL136131.3, CDC5L, TRAM2, SACK1B, ZNF451, SLC17A5, ENSG00000217488, HMGN3-AS1, AKIRIN2, MMS22L, LINC02532, OSTM1, SNX3, ENSG00000286562, CDK19, TRAF3IP2, TUBE1, FAM229B, ENSG00000228624, NT5DC1, LOC124901385, TRAPPC3L, CALHM5, ZUP1, KPNA5,
VGLL2, ENSG00000287253, GOPC, MAN1A1, AL078600.1, SERINC1, ENSG00000279114, SMPDL3A, ENSG00000226149, L3MBTL3, STX7, RPS12, SNORD101, PDE7B, MTFR2, LOC102723690, ENSG00000272446, ADGRG6, UTRN, AL138916.1, RAET1M, PLEKHG1, AL117344.2, AL627422.2, WTAP,
LOC102724087, ENSG00000286805, PACRG-AS3, Z97205.2, Z97205.1, ENSG00000112541, RNASET2, UNC93A, ENSG00000223485, AL596442.2, DNAAF5, COX19, ELFN1-AS1, AC092171.4, KDELR2, ZDHHC4, PHF14, CRPPA, AGR2, STEAP1B-AS1, ENSG00000289109, CBX3, HNRNPA2B1, HOXA1, ENSG00000276528,
AC005162.2, WIPF3, AC005154.3, AC004691.1, RP9P, TRGVB, TRGV5P, AC004837.3, MIR6838, OGDH, CCM2, AC004870.2, CCT6A, PSPH, ZNF138, ENSG00000232546, AC004921.2, CACNA2D1, SEMA3A, STEAP2, STEAP2-AS1, ENSG00000231170, LMTK2, LOC105375423, ZSCAN21,
CASTOR3P, PCOLCE-AS1, SLC12A9, SLC12A9-AS1, SRRT, VGF, CUX1, AC005086.2, SH2B2, POLR2J, FAM185A, AC105052.5, DPY19L2P2, PSMC2, PUS7, LINC02577, HBP1, DOCK4, ZNF277, GPR85, MET, TSPAN12, GPR37, FSCN3, AC018635.2,
ENSG00000242588, GARIN1B, ENSG00000290319, KLHDC10, CPA4, MKLN1, WDR91, KDM7A, KDM7A-DT, DENND11, MGAM2, TRBV6-3, GSTK1, CLCN1, ZNF467, ACTR3C, KCNH2, XRCC2, LOC105375587, MIR153-2, ANGPT2, DEFA9P, AC087269.3, PPP1R3B, TNKS,
RP1L1, FHIP2B, PDLIM2, BNIP3L, SDAD1P1, CLU, FBXO16, ENSG00000285601, AC131254.2, LEPROTL1, ENSG00000289334, NRG1, ENSG00000247134, TTI2, SNORD13, ASH2L, DDHD2, AC084024.4, RPL7AP80, ENSG00000253133, POLB, ENSG00000290028, CEBPD, LYN, COPS5,
EYA1, ELOC, PKIA, ZC2HC1A, ENSG00000286675, AC009812.1, FABP4, AC060765.1, SLC26A7, TMEM67, RAD54B, MIR4471, ENSG00000250929, FZD6, LOC105369147, ENSG00000225885, ENSG00000281641, TAF2, AP005717.2, DEPTOR, HAS2, DERL1, ZHX1, GSDMC, ASAP1,
DNAAF11, TMEM71, SLA, TRAPPC9, MIR151A, DENND3, ENSG00000291308, GFUS, SHARPIN, PPP1R16A, C8orf33, LOC124902108, AL353151.2, AL162253.1, RIC1, INCR1, AL354707.1, DMAC1, ENSG00000230365, ENSG00000289185, SNAPC3, ENSG00000231376, TUSC1, B4GALT1, B4GALT1-AS1,
RNU4ATAC11P, NUDT2, KIF24, ENSG00000288586, LOC101926948, SPAG8, AL512604.3, EBLN3P, FBXO10, TRMT10B, ENSG00000180071, ENSG00000204860, CARNMT1, ENSG00000290644, NOL8, AL161729.1, ZNF782, NANS, ENSG00000277828, RNF20, NIPSNAP3B, AL359552.1, ZFP37, WDR31, COL27A1,
TLR4, ENSG00000285082, FBXW2, B3GALT9, PHF19, GOLGA1, ST6GALNAC6, ST6GALNAC6-1, MIGA2, ENSG00000234789, TOR1B, TOR1A, RXRA, MIR4669, COL5A1, LCN10, RABL6, GTPBP6, AL672277.1, CD99, LINC01203, RBBP7, SH3KBP1, EIF1AX, POLA1,
ATP6AP2, USP9X, ENSG00000270069, UBA1, WDR45, ENSG00000288053, GPKOW, KDM5C, MAGEH1, MIR4536-2, MIR4536-1, UBQLN2, MSN, LOC105373244, HDAC8, ENSG00000285547, FTX, UPRT, ABCB7, PGK1, BEX4, TSC22D3, ENSG00000289870, LINC01285, PGRMC1,
RNF113A, NDUFA1, ENSG00000232412, AIFM1, AL139234.1, ENOX2, MOSPD1, ZNF449, ZNF75D, MIR505, IDH3G, SSR4, VAMP7, ENSG00000291215, AL645608.1, TNFRSF18, INTS11, CPTP, ATAD3B, MIB2, AL691432.2, ENSG00000290854, AL139246.4, ENSG00000289610, SLC25A33,
RPL10P17, LOC124900427, VPS13D, ENSG00000237301, DDI2, ENSG00000288636, MIR1256, ECE1-AS1, ENSG00000237200, LUZP1, ID3, ENSG00000232298, NIPAL3, RCAN3, PAQR7, STMN1, ENSG00000231468, TINAGL1, ENSG00000229167, SPOCD1, KPNA6, BSDC1, S100PBP, YARS1, TMEM54,
AZIN2, AL513327.3, ENSG00000228348, SFPQ, EVA1B, AIRIM, PABPC4, PPIE, MYCL, EDN2, PPIH, DPH2, RNF220, GPBP1L1, PIK3R3, TSPAN1, SPATA6, BEND5, TTC39A, EPS15-AS1, KTI12, AL445685.1, ENSG00000285839, BTF3L4, MRPL37,
CYB5R5, DHCR24, ATG4C, PGM1, ENSG00000288804, LEPROT, ZZZ3, AL157944.1, SAMD13, ODF2L, GFI1, LINC01776, SLC71A1, ENSG00000288826, RTCA, ENSG00000224616, PRMT6, PSRC1, CYB561D1, GSTM3, RBM15-AS1, SLC16A4, ATP1A1, TENT5C-DT, LOC124904631,
RNVU1-26, ITGA10, ENSG00000289565, BCL9, ENSG00000274020, H2AC20, PLEKHO1, CA14, AC242988.1, GOLPH3L, ENSG00000236713, MINDY1, MLLT11, PSMB4, CGN, S100A11, PGLYRP4, S100A7A, S100A1, S100A13, HAX1, PYGO2, ENSG00000271380, EFNA3, ENSG00000203761,
IQGAP3, NAXE, SH2D2A, ARHGEF11, KIRREL1, AL513323.1, CFAP45, ATP1A4, CD244, NECTIN4, AL590714.1, USP21, ADAMTS4, NOS1AP, UHMK1, AL358115.1, ENSG00000288139, SOAT1, TOR1AIP2, RNASEL, DHX9, ENSG00000287808, ENSG00000289581, SWT1, TRMT1L,
ENSG00000273004, NEK7, RNPEP, RNU6-89P, KDM5B, CYB5R1, ENSG00000226330, NUAK2, CDK18, CTSE, RHEX, HSD11B1, AL606468.1, PACC1, RPS6KC1, CENPF, RAB3GAP2, DUSP10, TLR5, SUSD4, LOC102723834, JMJD4, LOC105373289, GUK1, AL139288.1,
URB2, C1orf198, ENSG00000223393, ENSG00000289057, ENSG00000229291, ERO1B, FH, MAP1LC3C, ZNF695, PGBD2, ZMYND11, IDI1, LINC02669, AL357833.1, ENSG00000233117, MANCR, ENSG00000288922, IL15RA, SFTA1P, LOC105376412, ENSG00000289920, ENSG00000232739, OTUD1, AL512603.2, ENSG00000232624,
MTPAP, NRP1, ZNF37A, ENSG00000283930, ENSG00000230555, ZNF487, ZNF32, AL137026.1, ENSG00000277288, RASSF4, TMEM72-AS1, AL353801.3, MARCHF8, AC068898.2, ASAH2B, AL589794.2, ENSG00000227121, CISD1, ARID5B, RTKN2, AC067751.1, CYP2C61P, CTNNA3, FAM241B, AIFM2,
PCBD1, DUSP13B, ZNF503-AS1, AC010997.3, PRXL2A, TSPAN14, NUTM2A-AS1, LINC00863, PANK1, BTAF1, PLCE1, PDLIM1, ENTPD1-AS1, PIK3AP1, LCOR, FRAT2, ENSG00000225850, ZDHHC16, EXOSC1, UBTD1, HPS1, HPS1-AS1, ENSG00000289758, ENTPD7, AL133353.1,
COX15, CUTC, ENSG00000285932, KCNIP2, ENSG00000224302, ENSG00000229256, TAF5, MIR1307, ENSG00000289972, PDCD4, ENSG00000203497, ADRA2A, FAM24B-CUZD1, CPXM2, EEF1AKMT2, ENSG00000258539, EDRF1-DT, ENSG00000287326, PPP2R2D, AL451069.2, ENSG00000232903, LINC01168, LRRC56, EPS8L2, PIDD1,
CRACR2B, TOLLIP-DT, DUSP8, KRTAP5-AS1, CTSD, CD81, SLC67A1-AS, OR56B3P, AC107884.2, COX6CP5, DENND5A, LINC02709, GALNT18-AS1, RASSF10, ENSG00000290083, ENSG00000254791, CALCB, MIR6073, BBOX1, CCDC34, AC110058.1, EIF3M, CSTF3, CSTF3-DT, HIPK3,
C11orf91, CAT, COMMD9, HSD17B12, EXT2, SLC35C1, PTPMT1, AP000781.1, SSRP1, ZDHHC5, OR4D9, AP000777.1, RNU2-2, ATL3, OTUB1, DNAJC4, RPS6KA4, MEN1, MIR6749, ATG2A, ENSG00000278050, TALAM1, SNX32, CCDC85B, ENSG00000254855,
RAB1B, ENSG00000254762, RBM4, MIR3163, UNC93B1, NDUFS8, GLTC1, LRP5, SHANK2, LOC124902815, LAMTOR1, FOLR3P1, FAM168A, PLEKHB1, RAB6A, AP002770.1, ENSG00000255507, WNT11, ACER3, AQP11, KCTD14, TENM4-AS1, CCDC90B, ENSG00000255234, AP003059.2,
ENSG00000280167, ENDOD1, ENSG00000270578, MMP7, MMP1, CASP1, FDX1, POU2AF3, IL18, RNU6-44P, LOC105369496, ANKK1, NNMT, BACE1, UBE4A, ARCN1, RN7SL688P, ENSG00000255121, C1QTNF5, TLCD5, LINC02727, OR6M2P, ENSG00000290781, OR8Q1P, ENSG00000289223,
FBXL14, FKBP4, TEAD4, CRACR2A, ENSG00000242444, RN7SL391P, ENSG00000255966, NOP2, RN7SL380P, CLSTN3, AC018653.3, GDF3, RPS20P28, LINC00612, A2M-AS1, LINC02367, RPL23AP66, HEBP1, HTR7P1, AC023790.2, RPL7P40, LDHB, ENSG00000285854, LMNTD1, MED21,
CCDC91, AC022364.1, ENSG00000257599, IPO8, AC012673.1, CAPRIN2, AC010198.1, ENSG00000226472, ENSG00000290531, BICD1, BICD1-AS1, AC006197.2, GXYLT1, PUS7L, IRAK4, NELL2, ENSG00000280054, AC121338.1, CCDC184, ADCY6, FKBP11, WNT10B, TUBA1A, DNAJC22, LINC02395,
TFCP2, SMAGP, SCN8A, ENSG00000257649, ENSG00000257389, CSAD, ZNF740, SP1, PRR13, ENSG00000257379, PCBP2, TARBP2, AC023509.3, CALCOCO1, HOXC-AS1, NCKAP1L, AC034102.7, DDIT3, LOC128125814, DTX3, AGAP2-AS1, AC025165.5, AC025262.4, HMGA2, RNA5SP362,
CAND1, ENSG00000257336, LINC02882, ATXN7L3B, AC025257.1, MIR1252, AC074031.1, AC089998.4, KITLG, LOC105369885, DCN, CLLU1, ENSG00000266923, LINC02410, ENSG00000287454, ACTR6, NUP37, PARPBP, HCFC2, GLT8D2, RPL30P12, USP30, C12orf76, PHETA1, LINC02356,
NAA25, DRC10, TPCN1, SDSL, RFC5, HSPB8, RAB35, RAB35-AS1, GCN1, DYNLL1, AC069234.2, C12orf43, KDM2B, RHOF, MLXIP, ENSG00000256827, DHX37, ENSG00000256502, STX2, ZMYM5, AL355001.2, ZDHHC20, LINC00540, PARP4, FLT1,
ENSG00000279393, UBL3, PDS5B, NBEA, SPART, PROSER1, NHLRC3, ENSG00000215483, RN7SKP2, FOXO1, ENSG00000283554, EPSTI1, ENSG00000226519, SMIM2-AS1, SLC25A30, ENSG00000251015, RCBTB2, AL157813.1, ENSG00000289900, RNASEH2B, ENSG00000233672, THSD1, ENSG00000290856, MIR759, PPIAP26,
KLF12, SSR1P2, LMO7, ENSG00000225579, UGGT2, ENSG00000286929, ENSG00000275502, EFNB2, LIG4, ABHD13, AL161431.1, AL139384.2, UPF3A, CCNB1IP1, PNP, TRAV26-1, TRAV33, TRAJ33, TRAC, OXA1L, OXA1L-DT, PRMT5, PRMT5-DT, AL135999.3, RIPK3,
LINC01551, DTD2, ENSG00000203546, PAX9, TRAPPC6B, DORIP1, ENSG00000258633, FKBP3, KLHDC1, AL365295.2, MIR4308, LRRC9, AL133299.1, TRMT5, SLC38A6, LINC03033, LINC01303, SGPP1, SYNE2, HSPA2, LINC02324, LOC107984709, EXD2, MED6, TTC9,
TTC9-DT, ENSG00000259115, AC004817.3, SIPA1L1-AS1, ENSG00000239544, PAPLN, ENSG00000252839, ENSG00000258376, DNAL1, COQ6, FAM161B, YLPM1, TMED10, AL691403.2, TTLL5, ERG28, ENSG00000289347, POMT2, GSTZ1, SPTLC2, ALKBH1, SLIRP, ENSG00000284959, FLRT2, SPATA7,
FOXN3, RNU7-30P, LYSET, MOAP1, ENSG00000259066, SERPINA3, DICER1-AS1, AL356017.1, BDKRB1, AK7, AL158800.1, CYP46A1, MIR345, AL132711.1, ENSG00000259088, ENSG00000258959, CDC42BPB, ENSG00000288610, BAG5, COA8, ENSG00000256500, ENSG00000254279, NIPA2, TJP1, AC022613.2,
ARHGAP11B-DT, ARHGAP11B, LINC02352, ARHGAP11A, ENSG00000262728, ARHGAP11A-SCG5, GOLGA8A, SPRED1, BUB1B, AC020661.4, ENSG00000259838, MAPKBP1, PLA2G4B, TUBGCP4, ZSCAN29, SORD, AC051619.7, AC066612.2, FBN1, FBN1-DT, SHC4, EID1, TIPE3, GNB5, ENSG00000259577,
MIR628, CCPG1, PIERCE2, MNS1, ALDH1A2, ENSG00000259285, ENSG00000273721, ENSG00000259498, RPS27L, APH1B, DAPK2, OAZ2, AC013553.3, PDCD7, SMAD3-AS1, ENSG00000289525, THAP10, MYO9A, SENP8, ADPGK, CLK3, MPI, CIMAP1C, ADAMTS7, ENSG00000291028,
ENSG00000291212, WDR93, PEX11A, MESP2, LINC01585, ENSG00000258647, FAM174B, AC106028.4, ENSG00000289464, LETR1, ENSG00000285700, ARRDC4, MEF2A, AC015712.4, ENSG00000272639, RHBDF1, DECR2, Z97653.1, ANTKMT, RPUSD1, CHTF18, PGP, ENSG00000260565, AC004233.3, HCFC1R1,
THOC6, ZSCAN10, TRIDDENT, GLIS2, VASN, ENSG00000261442, NAGPA, AC087190.2, MRTFB, BFAR, CEP20, ENSG00000258186, ENSG00000260714, AC133552.5, KATNIP, GTF3C1, LOC100128079, SULT1A2, ENSG00000103472, ENSG00000284671, AC009133.2, ENSG00000280607, PPP4C, ZNF48, ZNF771,
ZNF688, AC002310.2, ZNF629, ORAI3, ENSG00000261487, AC009088.3, ENSG00000263343, LOC100421259, PHKB, ITFG1, LINC02192, AC023813.1, ZNF423, CHD9NB, CCL17, COQ9, ENSG00000260186, PDP2, SLC9A5, ENKD1, C16orf86, ENSG00000260537, FCSK, ENSG00000279122, ZNF23,
ENSG00000247324, DHX38, TXNL4B, ENSG00000291051, AC025287.2, DYNLRB2, ENSG00000259867, BCO1, CMIP, AC099524.1, ENSG00000289733, CDH13-AS2, HSBP1, ENSG00000288849, AC092327.2, ZCCHC14-DT, AC134312.4, CPNE7, FANCA, CENPBD1P, AFG3L1P, DRC4, GLOD4, MRM3, TIMM22,
AC144836.1, PITPNA-AS1, PAFAH1B1, HASPIN, ZZEF1, CYB5D2, RABEP1, PHF23, PLSCR3, NLGN2, TMEM256, ENSG00000262481, BORCS6, ARHGEF15, CFAP52, LINC02093, ENSG00000141028, COX10, COX10-DT, HS3ST3B1, LOC124903931, ENSG00000265401, ENSG00000225442, FLCN, ENSG00000264187,
ENSG00000274836, GID4, ATPAF2, TRIM16L, PRPSAP2, AKAP10, SPECC1-DT, FOXN1, NUFIP2, CPD, ENSG00000264538, COPRS, CCL7, CCL1, PEX12, DUSP14, SOCS7, CISD3, PCGF2, FBXL20, AC005288.1, CDK12, ENSG00000287644, LOC105371773, SMARCE1,
AC073508.3, KRT23, KRTAP2-3, DNAJC7, NKIRAS2, DHX58, HSD17B1-AS1, AC100793.4, VAT1, RNU2-4P, DHX8, GPATCH8, HEXIM2, ENSG00000224505, HEXIM2-AS2, ENSG00000291175, ENSG00000289729, CDC27, SP6, AC018521.7, AC103702.1, MIR196A1, CALCOCO2, COL1A1, LRRC59,
MYCBPAP, AC021491.1, CACNA1G-AS1, LOC101927557, DYNLL2, DYNLL2-DT, SUPT4H1, SEPTIN4, RNU1-108P, RNVU1-34, SMG8, YPEL2, ENSG00000280852, TLK2, MRC2, LOC107985020, ENSG00000271779, ENSG00000265298, HELZ, ENSG00000266473, KPNA2, ENSG00000237854, LOC124904048, ENSG00000291214, MIR635,
ENSG00000267653, KCNJ2, KCNJ2-AS1, SOX9-AS1, VCF1, MTNAP1, RAB37, AC011933.4, GALK1, ST6GALNAC1, MXRA7, ENSG00000279886, SOCS3, SOCS3-DT, TBC1D16, CARD14, ENSG00000185168, LRRC45, CENPX, AC129510.2, TBCD, METRNL, TYMS, TWSG1, AP001033.3,
PPP4R1, NAPG, MPPE1, AP001269.4, RNU6-316P, ENSG00000264289, AC091043.1, OSBPL1A, ZNF521, ENSG00000263450, MAPRE2, RMP24, ENSG00000278986, SMAD2, DYM, RNU6-742P, TNFRSF11A, AC005909.2, LINC01909, ZNF236-DT, MADCAM1, MED16, RNU6-9, R3HDM4, PLK5,
AC027307.1, PEAK3, NFIC, HMG20B, ZBTB7A, UHRF1, PTPRS, HSD11B1L, MICOS13, ALKBH7, KHSRP, CRB3, MCOLN1, CAMSAP3, CLEC4GP1, ZNF559, ZNF559-ZNF177, ZNF426, ZNF426-DT, ZNF562, COL5A3, EIF3G, SLC44A2, AC011472.3, ZNF441,
ZNF700, ENSG00000267179, MIR1470, CYP4F12, CLEC4OP, CYP4F11, OCEL1, SNORA68, CCDC124, ENSG00000269145, RAB3A, AC005759.1, LSM4, ISYNA1, NR2C2AP, ENSG00000259242, ATP13A1, ENSG00000266904, ZNF56P, ZNF506, ENSG00000267581, ZNF708, ZNF429, ZNF276-AS1, LINC00906,
ANKRD27, SLC7A9, UBA2, LOC124904695, FAM187B2P, AC002128.2, SDHAF1, ENSG00000279504, ZNF382, ZNF461, ZNF420, AC010632.1, ZNF585B, FBXO17, ENSG00000268510, SAMD4B, EXOSC5, BCKDHA, ARHGEF1, ZNF233, BCAM, NECTIN2, CLASRP, PPP1R37, PPM1N,
MIR330, NOVA2, PRKD2, ARHGAP35, RN7SL322P, KDELR1, SNRNP70, C19orf73, CD37, AP2A1, MIR4749, AC018766.1, KCNC3, KLK8, ENSG00000268889, ZNF701, ZNF160, ZNF845, ZNF765, ZNF761, TPM3P9, ENSG00000228323, UBE2S, ZNF772, ENSG00000268163,
ENSG00000268266, ZNF814, A1BG-AS1, EIPR1, TRAPPC12, ADI1, LOC124907725, ENSG00000290023, AC093904.4, LINC01954, MYCN, MYCNOS, KCNS3, DNAJC27, DNAJC27-AS1, ZNF513, ZNF512, ENSG00000259080, CLIP4, MAP4K3, MAP4K3-DT, LOC101929667, ENSG00000232202, EPAS1, ENSG00000273269,
VRK2, AC068193.1, LOC107985767, ENSG00000289855, FAM161A, ENSG00000289247, RPL31P30, ENSG00000277498, OTX1, SLC1A4, PLEK, ENSG00000203395, TIMCC, AC022201.2, PAIP2B, EXOC6B, ALMS1P1, AC073263.2, WDR54, ENSG00000159239, C2orf81, POLE4, TCF7L1, RETSAT, ELMOD3,
TMEM150A, MRPL35, ANAPC1P2, ENSG00000283270, MAL, ENSG00000233850, NPAS2, ENSG00000230140, CNOT11, IL36R, IL33R, TSLIG2, ENSG00000272994, ENSG00000225328, SEPTIN10, SOWAHC, ENSG00000287165, WASH2P, RALB, ENSG00000288524, AC068282.2, POLR2D, LINC02572, ENSG00000286957, AJ239322.2,
ARHGAP15, LINC01931, AC104777.1, GALNT3, AC009495.3, ENSG00000254552, SPC25, BBS5, ENSG00000251569, AC007405.2, METAP1D, DLX1, DLX2, AC078883.2, RAPGEF4, CDCA7, LINC01960, HOXD11, AGPS, AGPS-DT, IFT70A, UBE2E3, ENSG00000236153, ITPRID2, DUSP19,
ZNF804A, LOC105373780, CALCRL, SLC39A10, STK17B, KCTD18, ENSG00000290906, FZD7, AC069148.1, ENSG00000277502, AC008269.1, PLEKHM3, PIKFYVE, RNA5SP118, ATIC, FN1, ENSG00000230695, ENSG00000288791, ENSG00000287498, CXCR2, PRKAG3, MIR153-1, ENSG00000234193, CAB39, LINC00471,
DIS3L2, EFHD1, LOC105373953, SCLY, ERFE, AC124861.1, ANKMY1, LINC03100, ENSG00000291147, C20orf96, NRSN2-AS1, SIRPA, AL117335.1, PTPRA, MRPS26, CENPB, AL121890.5, ENSG00000182621, RPS19P1, DTD1, LINC00237, ENSG00000233492, LOC284788, SYNDIG1, ENSG00000282870,
MMP24OS, SPAG4, ROMO1, NFS1, SLC32A1, PLCG1, SRSF6, ENSG00000288000, MYBL2, STK4-DT, AL021578.1, RNU6-563P, SNAI1, PEDS1-UBE2V1, PEDS1, RIPOR3, PMEPA1, NKILA, LINC00659, AL121829.2, STMN3, LIME1, SAMSN1, ASMER1, USP25,
ENSG00000213885, ATP5PF, GABPA, HEMK2, EVA1C, SYNJ1, PAXBP1-AS1, EPCIP-AS1, ATP5PO, ENSG00000234703, CBR1, ENSG00000289001, DOP1B, MORC3, AP000692.2, CHAF1B, RSPH1, RSPH1-DT, ENSG00000237864, AP001056.1, TRPM2, UFD1, CDC45, SEPTIN5, RNY1P9,
AC007731.3, MIR649, PPIL2, YPEL1, IGLV6-57, MIR5571, CCDC117, TCN2, YWHAH-AS1, YWHAH, RFPL3, ENSG00000289873, RBFOX2, AL022313.4, ENSG00000287236, KCTD17, PDXP-DT, PDXP, H1-0, POLR2F, C22orf23, POLR2F-AS1, GRAP2, TMA7B, SGSM3,
SLC25A17, EP300, PMM1, NAGA, Z99716.2, ARFGAP3, TTLL1, PRR5, PRR5-ARHGAP8, GTSE1, GTSE1-DT, MIR3667HG, SELENOO, TRABD-AS1, ENSG00000275981, EMC3, ENSG00000291224, CIDECP1, TATDN2, TAMM41, PPARG, NUP210, SLC6A6, ENSG00000249786, GALNT15,
RFTN1, ENSG00000290046, OXSR1, CTNNB1, TCAIM, ZNF852, ENSG00000186448, ENSG00000233509, LIMD1, SACM1L, ENSG00000230530, ENSG00000236930, CCR1, TMIE, CCDC12, SETD2, ENSG00000227398, ENSG00000231884, RNU7-128P, ZNF589, IMPDH2, AC137630.3, LAMB2, CCDC71, BSN,
BSN-DT, MIR5193, IFRD2, SPATA12, AC097358.2, FAM3D, THOC7, ADAMTS9, MIR1284, LINC00870, DUX4L26, RPL23AP49, ENSG00000239614, ABI3BP, ENSG00000175841, DUBR, ENSG00000241257, PLCXD2, AC117509.1, AC093010.2, AC092468.1, IGSF11, TEX55, HGD, ILDR1,
MYLK, KALRN, MIR6825, SEC61A1, LOC124900558, ENSG00000239503, GSTO3P, ACP3, DNAJC13, SLC35G2, CEP70, PXYLP1, PLSCR1, ENSG00000241810, SLC33A1, ENSG00000284952, AC104472.5, RNA5SP146, MLF1, MLF1-DT, MFSD1, AC080013.5, ENSG00000260572, SPTSSB, PRKCI,
ENSG00000287899, NLGN1, MIR7977, AC117465.1, CCDC39-AS1, CCDC39, IGF2BP2, ENSG00000238077, AC024559.1, ENSG00000225742, LRRC15, FAM43A, AC128709.1, BDH1, ZNF718, ZNF141, AC079140.6, PCGF3, FGFRL1, FAM193A, TNIP2, TMEM128, ENSG00000289032, KIAA0232, PSAPL1,
AFAP1-AS1, FAM86KP, AC108037.1, TAPT1, TAPT1-AS1, PACRGL, RPL31P25, SMIM20, ENSG00000288940, AC079772.1, AC110790.1, UBE2K, RNA5SP159, AC095057.3, APBB2, RNA5SP160, ATP8A1, SRD5A3, ENSG00000288695, RNU6-197P, ENSG00000283156, ENSG00000290817, RPS23P3, UBA6, UBA6-DT,
ANKRD17-DT, MTHFD2L, STBD1, ENSG00000289515, SHROOM3, FRAS1, COPS4, ABRAXAS1, WDFY3, WDFY3-AS2, C4orf36, BMPR1B, ENSG00000214559, METAP1, H2AZ1, ENSG00000245322, EMCN, RPL21P49, CENPE, TET2, CYP2U1, CFI, ENSG00000285330, PITX2, ENSG00000288685,
ARSJ, ENSG00000291201, MAD2L1, ENSG00000250938, BBS7, BBS7-DT, ANKRD50, PGRMC2, LINC00499, GAB1, SMAD1, ARHGAP10, FHIP1A-DT, AC097375.4, LINC02273, FBXW7, MIR4453HG, MIR4453, ARFIP1, TIGD4, ENSG00000280140, AC074344.2, DDX60L, WWC2-AS1, TRAPPC11,
RWDD4, STOX2, ACSL1, ENSG00000249539, AHRR, CEP72, ENSG00000249650, LOC124900931, MRPL36, NDUFS6, DAP, DAP-DT, OTULINL, ANKH, ENSG00000272057, FBXL7, LOC646012, C1QTNF3, RAI14, AC025754.1, ENSG00000250886, ITGA2, ITGA2-AS1, NDUFS4, ESM1

Transcription factor: RELA (RELA proto-oncogene, NF-kB subunit)
